Regulator: TFE3 (transcription factor binding to IGHM enhancer 3)
Organism: Homo sapiens
Source: RegNetwork

Targets (9):
E2F3 TFEC TFEB HMGB1 SMAD4 YWHAG MITF SMAD3 TFE3
